# Pancreatobiliary cell, Peribiliary gland, Ampullary Cancer

Organism: Mus musculus
Source: CellMarker 2.0
Tissue: Peribiliary gland
Condition: Ampullary Cancer

Marker genes (2):
- CK7: experiment (PMID 33465373)
- Muc1 (mucin 1, transmembrane): experiment (PMID 33465373)

Papers: Axin2 + PeriBiliary cell Glands in the Periampullary Region Generate Biliary cell Epithelial Stem Cells That Give Rise to Ampullary Carcinoma. Gastroenterology 2021 (PMID 33465373)
